microRNA set: nucleoside triphosphate biosynthetic process
Species: Homo sapiens
Database: miEAA, miRPathDB GO Biological process mature

microRNAs (8):
hsa-let-7b-5p hsa-let-7c-5p hsa-miR-125a-5p hsa-miR-1260b hsa-miR-1301-3p hsa-miR-615-3p hsa-miR-744-5p hsa-miR-935
